# cell adhesion mediated by integrin (GO:0033627)

Organism: Drosophila melanogaster
Source: FlyEnrichr library GO Biological Process GeneRIF Predicted zscore
Set type: genes predicted for the term from their co-expression with genes already linked to it

Genes (83):
AdamTS-A, ALiX, alpha-Spec, beta-Spec, bowl, Bruce, Cad96Ca, CalpA, CenG1A, cher, Cip4, cora, crc, cv-2, dally, Dg, Diap1, dl, Dredd, drpr, Esyt2, Ets21C, Fas3, fng, fra,
Gli, Gmap, Grip, how, IP3K2, kel, kon, kug, l(2)gd1, LamC, LanB1, mew, mib1, Mical, Mlc-c, Mmp1, Myo31DF, mys, Ncc69, Nrg, Nrx-IV, p130CAS, pain, Patronin, Pax,
PGRP-LC, PGRP-LF, pigs, pk, Plp, Ptp10D, puc, Rab6, Rac2, Rel, rhea, Rho1, rols, sano, scb, sd, sev, Socs36E, SREBP, Stat92E, Sur, Tep4, Tg, TM9SF2, Tollo,
Tre1, tud, unc-45, unc-5, vari, vn, Vps2, wgn
